Gene set: methamphetamine abuse
Species: Homo sapiens
Database: Harmonizome dataset GAD Gene-Disease Associations
Description: disease cluster belonging to disease group chemdependency (Genetic Association Database)
Set type: disease
Association: gene-disease associations curated from genetic association studies
Measurement: genetic association by data aggregation from genome-wide association and other genetic association studies

Genes (8):
OPRM1 NQO2 AKT1 GABRG2 COMT DRD2 DRD3 DRD4
